Organism: Mus musculus
Source: Enrichr library MGI Mammalian Phenotype 2017
Set type: genes associated with a phenotype

Genes (15):
- Cask (calcium/calmodulin dependent serine protein kinase)
- Chd7 (chromodomain helicase DNA binding protein 7)
- Chrd (chordin)
- Dph1 (diphthamide biosynthesis 1)
- Ednrb (endothelin receptor type B)
- Fgf10 (fibroblast growth factor 10)
- Fgfr1 (fibroblast growth factor receptor 1)
- Fgfr2 (fibroblast growth factor receptor 2)
- Fras1 (Fraser extracellular matrix complex subunit 1)
- Gskip (GSK3B interacting protein)
- Hand2 (heart and neural crest derivatives expressed 2)
- Itgav (integrin alpha V)
- Pax9 (paired box 9)
- Shox2 (SHOX homeobox 2)
- Zeb1 (zinc finger E-box binding homeobox 1)

Gene list: MP:0009655 abnormal secondary palate development
